# VUF-5297

Organism: Homo sapiens
Source: Probes & Drugs

Targets (4):
- HRH3 (histamine receptor H3): biochemical pActivity 7.38; cellular pActivity 8.13
- HRH2 (histamine receptor H2): biochemical pActivity 6.16
- HRH4 (histamine receptor H4): cellular pActivity 5.15
- HRH1 (histamine receptor H1): biochemical pActivity 6.06
